Organism: Xenopus laevis
Source: Gene Ontology annotations
Aspect: molecular function
Evidence codes: IEA electronic annotation

Genes annotated directly: enables, IEA (8):
atp13a1.L, atp13al.S, atp13a5l.3.L, atp13a4.L, atp13a5l.2.L, atp13a4.S, atp13a2.L, atp13al.L

Further genes annotated to more specific terms (24):
atp12a.L, atp12a.S, atp1a1.L, atp1a1.S, atp1a2.L, atp1a2.S, atp1a3.L, atp1a3.S, atp2a1.S, atp2a2.S, atp2a3.L, atp2a3.S, atp2b1.S, atp2b2.L, atp2b2.S, atp2b3.S, atp2b4.S, atp2c1.L, atp2c1.S, atp2c2.L, atp2c2.S, atp4a.S, atp7a.L, atp7b.L

GO term: P-type transmembrane transporter activity
Primary active transporter that auto-phosphorylates (hence P) at a key conserved aspartate residue, generating a conformational change that allows transport of the substrate. Hydrolysis of the phosphorylated Asp residue, catalyzed by the actuator (A) domain, results in another state with occluded substrates. Upon dissociation of Mg2+ and Pi, the enzyme reverts to the initial state, in which the counter-transported substrate is released into the cytosol.
Identifier: GO:0140358
Synonyms: E1-E2 ATPase; P-type ATPase
Parent terms: is a ATPase-coupled transmembrane transporter activity
Child terms with annotated genes: P-type ion transporter activity (27)
